Organism: Homo sapiens
Source: Harmonizome dataset DISEASES Experimental Gene-Disease Association Evidence Scores
Set type: disease
Association: gene-disease associations by integrating evidence from experimental studies
Measurement: genetic association by data aggregation from genome-wide association and other genetic association studies

Genes (77):
ITPA CFAP251 NPRL3 HBG2 OR51B5 ARHGEF3 OR52A1 MMP26 UGT1A3 UGT1A8 OR51I1 TAOK1 JMJD1C HBM TMCC2 OR51V1 UBQLNL CCND3 TF HFE MYB BET1L OR52E2 OR51F1 DNM3
OR52B4 OR51D1 TRIM5 OR52H1 OR52I2 PTPN11 OR52A4P HBS1L EHD3 OR51L1 OR52J3 SIRPA TMPRSS6 BCL11A DOK6 HBG1 HBD RTCB TFR2 CSNK2A1 HBE1 OR51E2 OR56A4 BRAP GSDMA
RRM1 STIM1 TPM1 HBB PCIF1 NAP1L4 CSMD1 RNF145 HBZ MACROD2 INSC ROR1 NFE2 SYT9 B3GAT2 MCC MTARC1 PHEX ATP6V0A4 PRDM5 MAD2L1 KLHL29 FIG4 YTHDC2 SORCS2
SEMA5A IL17RD

Gene list: anemia
A reduction in the number of circulating erythrocytes or in the quantity of hemoglobin. (Experimental Factor Ontology, EFO_0004272)
